Compound: Naloxone hydrochloride
Species: Homo sapiens
Database: DSigDB
Evidence: PubChem bioassay activity

Targets (7):
- ABCB1 (ATP binding cassette subfamily B member 1)
- OPRK1 (opioid receptor kappa 1): IC50 0.182 uM; IC50 0.616 uM
- EHMT2 (euchromatic histone lysine methyltransferase 2): Potency 39.8107 uM
- GNAO1 (G protein subunit alpha o1)
- RGS4 (regulator of G protein signaling 4)
- RGS7 (regulator of G protein signaling 7)
- RGS8 (regulator of G protein signaling 8)
